alpha-catenin binding
Homo sapiens, Gene Ontology annotations

Binding to catenin complex alpha subunit.

Identifier: GO:0045294
Parent terms: is a protein binding
Aspect: molecular function
Evidence codes: IBA biological aspect of ancestor; IDA direct assay; IEA electronic annotation; IPI physical interaction

Genes annotated directly (11):
- AJUBA (ajuba LIM protein): enables, IDA PMID:12417594; IEA
- CDH2 (cadherin 2): enables, IPI with CTNNA1 PMID:7650039
- CDH24 (cadherin 24): enables, IPI with CTNNA1 PMID:12734196
- CDH26 (cadherin 26): enables, IDA PMID:28051089
- CTNNB1 (catenin beta 1): enables, IPI with CTNNA3 PMID:23136403; IPI with CTNNA1 PMID:7650039; IPI with CTNNA1 PMID:7890674; IBA; 1 more
- JUP (junction plakoglobin): enables, IPI with CTNNA3 PMID:23136403; IPI with CTNNA1 PMID:7650039; IPI with CTNNA1 PMID:7890674; IBA; 1 more
- NUMB (NUMB endocytic adaptor protein): enables, IEA
- PKP2 (plakophilin 2): enables, IPI with CTNNA3 PMID:23136403
- PKP3 (plakophilin 3): enables, IPI with CTNNA3 PMID:23136403
- PTPRT (protein tyrosine phosphatase receptor type T): enables, IDA PMID:16973135; IEA
- VCL (vinculin): enables, IPI with CTNNA1 PMID:9700171; IBA
